Organism: Homo sapiens
Source: Enrichr library Orphanet Augmented 2021
Set type: genes associated with a disease
Resource: http://www.orphadata.org/

Genes (101):
ABCA1, ADAM19, ADAMTS10, ADAMTS2, ADAMTS5, AGPAT4, AKT3, ALPL, ARHGAP24, ARHGEF10L, ARHGEF40, BNC2, CACNA2D3, CALD1, CD248, CDH11, COL11A1, COL1A2, COL6A2, COL8A2, CREB5, CRISPLD2, CYP27A1, DAAM2, DACT1,
DAPK1, DCHS1, DENND5A, DNAAF9, DSE, DYSF, ENPP2, EPB41L3, EPHB1, FBN2, FCGRT, FXYD6, GASK1B, GNG2, GPR162, GUCY1B1, HGF, IFFO1, IRAG1, KCTD12, KLF7, LAMA2, LDB2, LIN7A, LPAR1,
LRP1, LRRC4, LRRK2, MARCKS, MOXD1, NCAM1, NHSL2, NID1, NRG1, OLFML2B, PAMR1, PCDH18, PDGFC, PDGFD, PDGFRA, PDGFRB, PID1, PLXDC2, PODN, PRICKLE1, PRKG1, QKI, RAB31, RASSF4, RNF175,
RTN1, RUNX1T1, SERPING1, SESTD1, SFRP2, SIRPA, SLC8A1, SPARC, SPATA6, ST6GALNAC3, SULF2, SYNE1, SYT11, TCF4, TCN2, TEK, THBS2, TNFAIP6, TNS1, TSHZ3, TSPAN18, VCAN, WDFY3, WLS, ZEB2,
ZNF516

Set: Wagner disease ORPHA:898
